# Blovacitinib

Organism: Homo sapiens
Source: Probes & Drugs

Targets (4):
- JAK1 (Janus kinase 1): inhibitor; biochemical pActivity 8.52
- JAK3 (Janus kinase 3): biochemical pActivity 5.82
- TYK2 (tyrosine kinase 2): biochemical pActivity 7.44
- JAK2 (Janus kinase 2): biochemical pActivity 7.43; cellular pActivity 5.33
